# Hypermethioninemia

Organism: Homo sapiens
Source: Enrichr library DisGeNET
Set type: genes associated with a disease
Resource: https://www.disgenet.org

Genes (12):
ACAT1, ADK, AHCY, CBS, FAH, GNMT, LOC102724560, MAT1A, MAT2A, MTRR, SKIC3, SLC25A13
